GO term: intracellular nitrogen homeostasis
Species: Rattus norvegicus
Database: Gene Ontology annotations
Description: A homeostatic process involved in the maintenance of a steady state level of nitrogen within a cell.
Identifier: GO:0141067
Synonyms: cellular nitrogen homeostasis; nitrogen homeostasis
Parent terms: is a intracellular chemical homeostasis
Child terms with annotated genes: nitrogen utilization (1)
Aspect: biological process
Evidence codes: ISO sequence orthology

Genes annotated directly (1):
- Abcc1 (ATP binding cassette subfamily C member 1): acts upstream of or within, ISO

Further genes annotated to more specific terms (1):
Asl
